# neurodevelopmental disorder with dysmorphic facies and distal limb anomalies

Organism: Mus musculus
Source: Rat Genome Database disease ontology annotations
Evidence codes: IAGP association of genotype and phenotype; ISO sequence orthology

An autosomal dominant intellectual developmental disorder characterized by developmental delay, intellectual disability, speech delay, postnatal microcephaly, and dysmorphic features that has material basis in heterozygous mutation in the BPTF gene on chromosome 17q24.2.

Genes annotated directly (4):
- Bptf (bromodomain PHD finger transcription factor): IAGP from MouseDO; ISO from OMIM; ISO from ClinVar PMID:25741868
- Cacna1c (calcium channel, voltage-dependent, L type, alpha 1C subunit): ISO from ClinVar PMID:25741868
- Scaf4 (SR-related CTD-associated factor 4): ISO from ClinVar PMID:25741868
- Setd1a (SET domain containing 1A): ISO from ClinVar PMID:25741868

Identifier: DOID:0070514
Synonyms: NEDDFL
Parent terms: is a autosomal dominant intellectual developmental disorder
